# postgena

Organism: Drosophila melanogaster
Source: FlyBase phenotype annotations (phenotypic class, or the anatomical structure affected)

A posterior region of the head capsule behind the gena.

Genes whose perturbation gives this phenotype (1):
- lab (labial): lab<4> (somatic clone) PMID:22824425

Further genes annotated to more specific terms (6):
sens l(2)gd1 P29 numb ex Dfd

Identifier: FBbt:00004496
Parent terms: is a sclerite; part of adult head capsule
Child terms with annotated genes: postorbital bristle (6); postgenal trichoid sensillum (1)
